Mask-like facies
Homo sapiens, Human Phenotype Ontology gene annotations

A lack of facial expression often with staring eyes and a slightly open mouth.

Identifier: HP:0000298
Synonyms: Amimia; Expressionless face; Lack of facial expression; Mask-like facial appearance; Masklike facies
Parent terms: is a Decreased facial expression

Genes with this phenotype in their diseases (63):
- XPR1 (xenotropic and polytropic retrovirus receptor 1): Bilateral striopallidodentate calcinosis (ORPHA:1980, frequent); basal ganglia calcification, idiopathic, 1 (OMIM:213600)
- ACTA1 (actin alpha 1, skeletal muscle): congenital myopathy 2a, typical, autosomal dominant (OMIM:161800); congenital myopathy 2c, severe infantile, autosomal dominant (OMIM:620278, 1/1)
- DUX4L1 (double homeobox 4 like 1 (pseudogene)): Facioscapulohumeral dystrophy (ORPHA:269, very frequent)
- NR4A2 (nuclear receptor subfamily 4 group A member 2): late-onset Parkinson disease (OMIM:168600)
- UBE3A (ubiquitin protein ligase E3A): 15q11q13 microduplication syndrome (ORPHA:238446, occasional)
- POMT1 (protein O-mannosyltransferase 1): muscular dystrophy-dystroglycanopathy (congenital with brain and eye anomalies), type A1 (OMIM:236670, 1/1)
- ATP6AP2 (ATPase H+ transporting accessory protein 2): X-linked parkinsonism-spasticity syndrome (ORPHA:363654, occasional)
- NEUROG1 (neurogenin 1): cranial dysinnervation disorder, congenital, with absent corneal reflex and developmental delay (OMIM:620469, 1/2)
- KCNJ6 (potassium inwardly rectifying channel subfamily J member 6): Keppen-Lubinsky syndrome (ORPHA:435628, frequent)
- RRP12 (ribosomal RNA processing 12 homolog): Bilateral striopallidodentate calcinosis (ORPHA:1980, frequent)
- TK2 (thymidine kinase 2): Autosomal recessive progressive external ophthalmoplegia (ORPHA:254886, frequent)
- SLC20A2 (solute carrier family 20 member 2): Bilateral striopallidodentate calcinosis (ORPHA:1980, frequent); basal ganglia calcification, idiopathic, 1 (OMIM:213600)
- PLXND1 (plexin D1): Moebius syndrome (ORPHA:570, very frequent)
- DCTN1 (dynactin subunit 1): Perry syndrome (OMIM:168605)
- PRNP (prion protein (Kanno blood group)): Huntington disease-like 1 (ORPHA:157941, occasional)
- MRE11 (MRE11 double strand break repair nuclease): Ataxia-telangiectasia-like disorder (ORPHA:251347, frequent)
- MYORG (myogenesis regulating glycosidase): Bilateral striopallidodentate calcinosis (ORPHA:1980, frequent); basal ganglia calcification, idiopathic, 1 (OMIM:213600)
- PDGFRB (platelet derived growth factor receptor beta): Bilateral striopallidodentate calcinosis (ORPHA:1980, frequent); basal ganglia calcification, idiopathic, 1 (OMIM:213600)
- ATP7A (ATPase copper transporting alpha): Menkes disease (ORPHA:565, frequent)
- FA2H (fatty acid 2-hydroxylase): Autosomal recessive spastic paraplegia type 35 (ORPHA:171629, occasional)
- SLC6A8 (solute carrier family 6 member 8): X-linked creatine transporter deficiency (ORPHA:52503, occasional)
- FKTN (fukutin): Congenital muscular dystrophy, Fukuyama type (ORPHA:272, very frequent); muscular dystrophy-dystroglycanopathy (congenital with brain and eye anomalies), type A1 (OMIM:236670, 1/1)
- POMT2 (protein O-mannosyltransferase 2): muscular dystrophy-dystroglycanopathy (congenital with brain and eye anomalies), type A1 (OMIM:236670, 1/1)
- PDGFB (platelet derived growth factor subunit B): Bilateral striopallidodentate calcinosis (ORPHA:1980, frequent); basal ganglia calcification, idiopathic, 1 (OMIM:213600)
- EIF2AK2 (eukaryotic translation initiation factor 2 alpha kinase 2): leukoencephalopathy, developmental delay, and episodic neurologic regression syndrome (OMIM:618877, 2/9)
- DUX4 (double homeobox 4): Facioscapulohumeral dystrophy (ORPHA:269, very frequent)
- FRG1 (FSHD region gene 1): Facioscapulohumeral dystrophy (ORPHA:269, very frequent)
- SNCAIP (synuclein alpha interacting protein): late-onset Parkinson disease (OMIM:168600)
- JAM2 (junctional adhesion molecule 2): Bilateral striopallidodentate calcinosis (ORPHA:1980, frequent); basal ganglia calcification, idiopathic, 1 (OMIM:213600)
- RRM1 (ribonucleotide reductase catalytic subunit M1): Autosomal recessive progressive external ophthalmoplegia (ORPHA:254886, frequent)
- UFC1 (ubiquitin-fold modifier conjugating enzyme 1): neurodevelopmental disorder with spasticity and poor growth (OMIM:618076, 1/8)
- TOP3A (DNA topoisomerase III alpha): Autosomal recessive progressive external ophthalmoplegia (ORPHA:254886, frequent)
- SMCHD1 (structural maintenance of chromosomes flexible hinge domain containing 1): Facioscapulohumeral dystrophy (ORPHA:269, very frequent)
- RIPK4 (receptor interacting serine/threonine kinase 4): Bartsocas-Papas syndrome 1 (OMIM:263650, 4/4)
- UBA5 (ubiquitin like modifier activating enzyme 5): developmental and epileptic encephalopathy, 44 (OMIM:617132)
- REV3L (REV3 like, DNA directed polymerase zeta catalytic subunit): Moebius syndrome (ORPHA:570, very frequent)
- FMR1 (fragile X messenger ribonucleoprotein 1): fragile X-associated tremor/ataxia syndrome (OMIM:300623)
- ATP13A2 (ATPase cation transporting 13A2): Kufor-Rakeb syndrome (OMIM:606693, 1/2)
- PANK2 (pantothenate kinase 2): Classic pantothenate kinase-associated neurodegeneration (ORPHA:216866, occasional)
- ATXN8OS (ATXN8 opposite strand lncRNA): late-onset Parkinson disease (OMIM:168600)
- FKRP (fukutin related protein): muscular dystrophy-dystroglycanopathy (congenital with brain and eye anomalies), type A1 (OMIM:236670, 1/1)
- MAPT (microtubule associated protein tau): late-onset Parkinson disease (OMIM:168600)
- NAA60 (N-alpha-acetyltransferase 60, NatF catalytic subunit): Bilateral striopallidodentate calcinosis (ORPHA:1980, frequent); basal ganglia calcification, idiopathic, 1 (OMIM:213600)
- ADH1C (alcohol dehydrogenase 1C (class I), gamma polypeptide): late-onset Parkinson disease (OMIM:168600)
- MYH3 (myosin heavy chain 3): Freeman-Sheldon syndrome (OMIM:193700)
- TRIM32 (tripartite motif containing 32): TRIM32-related limb-girdle muscular dystrophy R8 (ORPHA:1878, very frequent)
- LARGE1 (LARGE xylosyl- and glucuronyltransferase 1): muscular dystrophy-dystroglycanopathy (congenital with brain and eye anomalies), type A1 (OMIM:236670, 1/1)
- PAX6 (paired box 6): Aniridia-cerebellar ataxia-intellectual disability syndrome (ORPHA:1065, very frequent)
- MT-TT (mitochondrially encoded tRNA threonine): late-onset Parkinson disease (OMIM:168600)
- CMPK2 (cytidine/uridine monophosphate kinase 2): Bilateral striopallidodentate calcinosis (ORPHA:1980, frequent)
- PABPN1 (poly(A) binding protein nuclear 1): Oculopharyngeal muscular dystrophy (ORPHA:270, occasional); oculopharyngeal muscular dystrophy 1 (OMIM:164300)
- HSPG2 (heparan sulfate proteoglycan 2): Schwartz-Jampel syndrome type 1 (OMIM:255800, 18/18); Schwartz-Jampel syndrome (ORPHA:800, frequent)
- ATXN2 (ataxin 2): late-onset Parkinson disease (OMIM:168600)
- DNMT3B (DNA methyltransferase 3 beta): Facioscapulohumeral dystrophy (ORPHA:269, very frequent)
- ATP6V1A (ATPase H+ transporting V1 subunit A): autosomal recessive cutis laxa type 2D (OMIM:617403, 2/3)
- POLG (DNA polymerase gamma, catalytic subunit): Autosomal recessive progressive external ophthalmoplegia (ORPHA:254886, frequent)
- TBP (TATA-box binding protein): late-onset Parkinson disease (OMIM:168600)
- TH (tyrosine hydroxylase): TH-deficient dopa-responsive dystonia (OMIM:605407)
- ATXN3 (ataxin 3): late-onset Parkinson disease (OMIM:168600)
- ITPR1 (inositol 1,4,5-trisphosphate receptor type 1): Aniridia-cerebellar ataxia-intellectual disability syndrome (ORPHA:1065, very frequent)
- PIEZO2 (piezo type mechanosensitive ion channel component 2): Marden-Walker syndrome (ORPHA:2461, very frequent)
- PTRHD1 (peptidyl-tRNA hydrolase domain containing 1): neurodevelopmental disorder with early-onset parkinsonism and behavioral abnormalities (OMIM:620747, 2/2)
- GBA1 (glucosylceramidase beta 1): late-onset Parkinson disease (OMIM:168600)
